Compounds and their targets, Probes & Drugs
Organism: Homo sapiens

WAY-314467: CSNK2A1 (biochemical pActivity 5.1)
WAY-301524-A: CSNK2A1 (biochemical pActivity 5.42); CSNK2A2 (biochemical pActivity 5.42); CSNK2B (biochemical pActivity 5.42)
CAY10577: CSNK2A1 (biochemical pActivity 6.1); CSNK2A2 (biochemical pActivity 6.1); CSNK2B (biochemical pActivity 6.1)
PD218988: CSNK2A1 (biochemical pActivity 6.19)
NSC 210902: CSNK2A1 (biochemical pActivity 6.28); CSNK2A2 (biochemical pActivity 6.28); CSNK2B (biochemical pActivity 6.28)
PD218407: CSNK2A1 (biochemical pActivity 6.29)
PD004486: CSNK2A1 (biochemical pActivity 6.86)
PD182442: CSNK2A1 (biochemical pActivity 6.87); CSNK2A2 (biochemical pActivity 6.87); CSNK2B (biochemical pActivity 6.87)
PD006451: CSNK2A1 (biochemical pActivity 6.88); CSNK2A2 (biochemical pActivity 6.88); CSNK2B (biochemical pActivity 6.88)
US8791257, 4: CSNK2A1 (biochemical pActivity 6.96); CSNK2A2 (biochemical pActivity 7.3)
TIBI: CSNK2A1 (biochemical pActivity 6.98); CSNK2A2 (biochemical pActivity 7.42)
TTP 22: CSNK2A1 (biochemical pActivity 7.0); CSNK2A2 (biochemical pActivity 7.0); CSNK2B (biochemical pActivity 7.0)
PD005085: CSNK2A1 (biochemical pActivity 7.52); CSNK2A2 (biochemical pActivity 7.52); CSNK2B (biochemical pActivity 7.52)
PD004471: CSNK2A1 (biochemical pActivity 7.62)
CK2 inhibitor 10: CSNK2A1 (biochemical pActivity 7.7); CSNK2A2 (biochemical pActivity 7.65)
US8791257, 17: CSNK2A1 (biochemical pActivity 7.7); CSNK2A2 (biochemical pActivity 8.55)
PD004478: CSNK2A1 (biochemical pActivity 8.1)
PD128054: CSNK2A1 (biochemical pActivity 8.25); CSNK2A2 (biochemical pActivity 8.25); CSNK2B (biochemical pActivity 8.25)
PD004477: CSNK2A1 (biochemical pActivity 8.3)
PD004469: CSNK2A1 (biochemical pActivity 9.46)
US8940736, 7: CSNK2A1 (biochemical pActivity 9.77); CSNK2A2 (biochemical pActivity 10.15)
US8940736, 6: CSNK2A1 (biochemical pActivity 9.82); CSNK2A2 (biochemical pActivity 10.05)
PD085030: CSNK2A1 (cellular pActivity 8.4)
TMCB: CSNK2A1 (inhibitor; biochemical pActivity 7.08); CSNK2A2 (inhibitor; biochemical pActivity 7.68)
SGC-CK2-2: CSNK2A1 (inhibitor; biochemical pActivity 8.52; cellular pActivity 6.04); CSNK2A2 (inhibitor; biochemical pActivity 9.0; cellular pActivity 6.7)
PD194879: CSNK2A1 (inhibitor; covalent)
US8791257, 38: CSNK2A2 (biochemical pActivity 7.15); CSNK2A1 (biochemical pActivity 6.72)
US8940736, 23: CSNK2A2 (biochemical pActivity 9.06); CSNK2A1 (biochemical pActivity 8.85)
PD155978: CSNK2A2 (cellular pActivity 6.27); CSNK2A1 (biochemical pActivity 8.1; cellular pActivity 7.92)
GW829877X: CSNK2A2 (inhibitor; biochemical pActivity 5.71)
HIPP: CTBP2 (cellular pActivity 6.62)
SCP1-IN-1: CTDSP1 (biochemical pActivity 5.0)
PD233096: CTDSP1 (biochemical pActivity 5.09); POLB (biochemical pActivity 4.95)
PD158813: CTDSP1 (biochemical pActivity 5.17); KMT2A (biochemical pActivity 4.15)
PD233319: CTDSP1 (biochemical pActivity 5.3); POLB (biochemical pActivity 4.7)
PD233787: CTDSP1 (biochemical pActivity 5.37)
glucurolactone: CTDSP1 (biochemical pActivity 5.39); DNMT1 (biochemical pActivity 4.84)
AMPHOTERICIN B: CTDSP1 (biochemical pActivity 5.93)
SCP1-IN-2: CTDSP1 (covalent; biochemical pActivity 5.16)
PD174468: CTH (biochemical pActivity 4.26)
